Anterodorsal preoptic nucleus
Mus musculus, Enrichr library Allen Brain Atlas

Set type: genes expressed above or below the brain average in a brain structure
Resource: http://www.brain-map.org/

Up-regulated or higher (301):
Aamp, Aatf, Abhd8, Acadvl, Adgrg1, Adhfe1, Aldh4a1, Amy2b, Ankrd1, Ankrd39, Hap1, Apoa1, Aqp3, Ar, Arhgap27, Arhgap4, Arl10, Armc10, Arvcf, Asb4, Asb9, Ascl1, Avp, AW554918, Bace2,
Bahcc1, Baiap3, Bank1, Blcap, Bscl2, Bub3, C14ORF180, C17ORF80, C20ORF194, C5ORF42, Cacna2d2, Cadm1, Calcr, Cartpt, Casd1, Casp4, Ccdc180, Ccdc82, Cct5, Cd8b1, Cd99l2, Cdh23, Cdh4, Cebpe, Cep295nl,
Chek1, Clip2, Cnn2, Cntnap2, Commd8, Coq8b, Cpne2, Cpsf2, Crh, Crocc, Cwh43, Ddx39a, Dgkk, Dicer1, Disc1, Dlk1, Dmtf1, Dnajc11, Dner, Drc4, Dync2h1, Dync2li1, Ece2, Ect2, Edar,
Eef1b2, Efna5, Eif4e3, Elp2, Eno4, Epm2aip1, Erbin, Erp29, Esr1, Etfa, Exoc3l2, Exosc6, Faim2, Fam50a, Fbxo10, Fezf1, Fhl1, Frat1, Frmpd2, Fscn2, Fxyd6, Gabrg1, Gabrq, Gad2, Gal,
Gap43, Gbx1, Get1, Gjd4, Gnai2, Gnl3l, Gnrh1, Gpc3, Gpld1, Gpr101, Gpr17, Gpr87, Gpx3, Grb10, Grik1, Grtp1, Gtf2h2, Ngb, Hdac7, Hook2, Hoxa3, Hoxb8, Hoxd10, Hsp90b1, Hyou1,
Idh2, Ifitm3, Igbp1, Igfbpl1, Ik, Il10rb, Il4ra, Ints8, Ipo9, Itih3, Kcnk16, KIAA1024L, Kiss1r, Klhdc10, Lancl3, Lca5, Lfng, Lhx6, Lims2, Lins1, LOC728392, Lrpap1, Lrrc15, Ly6h, Maged1,
Magel2, Marchf7, Mboat7, Mc4r, Mef2a, Mesd, Mest, Mthfr, Mtrf1l, Mttp, Myd88, Myo1h, Mzf1, N4bp2, Ndn, Nenf, Nlrc5, Nmu, Nnat, Npr1, Nrp2, Nts, Nup88, Odf1, Oprd1,
Oprm1, Ormdl3, Oxt, P2rx1, P3h3, Pak3, Pam, Pard6g, Parp8, Pcdh17, Pcdhgc4, Pcyox1, Pdgfra, Pdia6, Pdss1, Pdxk, Pea15a, Peg10, Peg3, Penk, Pgam1, Pgr, Pgrmc1, Phyh, Pitpnm1,
Pnoc, Podxl2, Ppm1m, Prkcsh, Prlr, Prmt2, Psme1, Ptx3, Qpctl, Rab4b, Rabif, Rassf8, Rbbp6, Rbm4b, Rcn1, Rcn2, Rev3l, Rftn1, Rfxank, Rhbdd2, Rhbg, Ring1, Rnf25, Rnpc3, Rpf2,
Rpl10, Rpl13, Rpl23, Rpl3l, Rps12, Rps26, Rtn1, Rxfp3, S100pbp, Samd14, Samsn1, Sar1a, Scg2, Sema4g, Sgo2a, Sh3bgrl, Slc32a1, Slc6a11, Sntb2, Snx33, Spcs2, Spint2, Ssbp4, Stard3nl, Stard4,
Synpo2l, Syt4, Tbk1, Tex22, Tfcp2, Tial1, Tll2, Tlr1, Tm2d3, Tm4sf20, Tmed4, Tmem106c, Tmem179, Tmem212, Tmx1, Tmx4, Tpo, Tra2b, Trh, Trhr, Trib3, Tril, Trp53bp1, Trp73, Tsn,
Tsr2, Ttll8, Tyms, Unc5d, Usp11, Usp27x, Usp29, Usp43, Utp15, Vapb, Vat1, Wdr6, Wsb1, Wt1, Xpo1, Xrra1, Zbtb20, Zbtb5, Zcchc12, Zcchc18, Zdbf2, Zfhx3, Zfp341, Zfp57, ZNF483,
Zswim2

Down-regulated or lower (300):
A4gnt, Abcc1, Abcd2, Abhd16b, Acad10, Acox2, Actl6a, Adad1, Adamtsl4, Agtpbp1, Amdhd1, Anapc11, Ang, Angpt2, Angptl6, Ankrd33, Arap1, Arhgef2, Arsa, Asf1a, Atg7, Atp4a, Atp8b1, B3galt4, B3gnt4,
Bcdin3d, Bfsp2, C11ORF52, C14ORF159, C15ORF48, C16ORF74, C16ORF78, C17ORF64, C17ORF67, C19ORF40, C1ORF50, C1ORF56, C1qtnf12, C1qtnf5, C1ra, C3, C9ORF156, C9ORF41, C9ORF43, Calu, Ccdc102a, Ccdc134, Ccdc182, Ccdc93, Cd3d,
Cd93, Cdcp2, Cdh17, Cdkl3, Cela2a, Chek2, Ciapin1, Cldn16, Cldn18, Clip1, Cndp2, Cnpy1, Cnst, Cox17, Coxfa4l2, Cpn2, Cript, Crisp1, Csrp3, Csta1, Cyb5r4, Cyb5rl, Dab2, Dbh, Dbp,
Dclk1, Ddx49, Ddx51, Depdc1a, Dhps, Dmgdh, Dock7, Dph1, Dpp7, Dsn1, Eme1, Epgn, Eri2, Evc2, F11, F13b, Fbln5, Fbxo43, Fbxo48, Fgd4, Fhip1a, Fut2, Galnt9, Gbgt1, Gcdh,
Gfra4, Gml, Gnb5, Gorab, Gpbar1, Gpsm3, Grap, Gtf2a1l, Gtpbp3, H2bc7, Haus3, Hdhd3, Hemk1, HIST2H3A, Hoxb9, Hoxd12, Hpd, Hsd17b14, Htra4, Idi1, Ifi35, Ifnb1, Ift70b, Ikzf5, Il5ra,
Insr, Iqub, Irf4, Itgax, Itih4, Kazald1, Kctd15, KIAA0825, Kif1c, Kif20a, Krt18, Krt39, Larp6, Larp7, Lrg1, Lrrc32, Lrrc34, Luzp2, Mab21l3, Mad2l2, Manba, Mark2, Mbd1, Mcm2, Mcm9,
Med20, Mfap4, Mknk2, Mob3c, Mon1a, Morn5, Mrpl18, Mrpl55, Mtch2, Mtpap, Mybphl, Myf6, Naa20, Naaladl1, Naif1, Napsa, Ncf1, Nfkbib, Nmrk2, Notum, Nox1, Npas3, Nudt12, Nup155, Olig3,
Or13j1, Or4d6, Or51i1, Or52j3, Or6a2, Otop2, Pabpc1l, Papln, Paqr5, Pax5, Pcdhb11, Pcdhgb1, Pde12, Pde6c, Pde8a, Pdzd8, Phlda2, Pik3c2a, Pin1, Pla2g2d, Plaa, Plek2, Plekho1, Pnpla1, Polr1b,
Polr3a, Popdc1, Prss38, Psmb10, Psmd10, Ptcd3, Ptpn22, Rabgef1, Rassf6, Rb1cc1, Rbm28, Rbpms2, Rgs6, Rhof, Rp1, Rpa3, Rpl27, Rraga, Rrp1b, Rsph14, Rwdd4a, Rxrb, S1pr4, Sack1f, Sash3,
Scel, Scmh1, Scrt2, Scube3, Serpind1, Sftpd, Sh3bgrl2, Slc29a2, Slc34a3, Slc36a3, Slc37a2, Slu7, Slurp1, Smad6, Smpdl3b, Snap23, Snx7, Sp1, Spata4, Spesp1, Spp2, Sstr3, Stat5a, Sult2b1, Sun3,
Syap1, Syde1, Syde2, Taok3, Tbx22, Tdrd9, Tecrl, Tfip11, Tgif2, Tirap, Tm7sf2, Tmem107, Tmem184c, Tmem208, Tmem217, Tmem87a, Tmprss11f, Tnks2, Trim68, Ttc23, Tubb1, Tubd1, Tufm, Txlna, Ube2r2,
UGT1A4, Unc50, Upp1, Uts2r, Vti1a, Vwa5b1, Vwde, Wdr25, Wdr44, Wdr89, Xtbd1, Ythdf1, Zc3h8, Zcrb1, Zdhhc18, Zfp2, Zfp277, Zfp326, Zfp526, Zik1, ZNF184, ZNF275, ZNF317, ZNF558, ZNF780B
